Organism: Homo sapiens
Source: Harmonizome dataset GO Biological Process Annotations 2025
Set type: biological process
Association: gene-biological process associations from curated gene annotations
Measurement: association by literature curation

Genes (7):
BCAR1 NRP1 APPL1 CRIPTO3 APPL2 LGMN SOS1

Gene list: response to hepatocyte growth factor
Any process that results in a change in state or activity of a cell or an organism (in terms of movement, secretion, enzyme production, gene expression, etc.) as a result of a hepatocyte growth factor stimulus. (Gene Ontology, GO_0035728)
Link: http://amigo.geneontology.org/amigo/term/GO:0035728
